microRNA set: Vegfa
Species: Mus musculus
Database: miEAA, NPInter mature

microRNAs (34):
mmu-miR-466c-3p mmu-miR-382-3p mmu-miR-1187 mmu-miR-669f-3p mmu-miR-411-3p mmu-miR-6382 mmu-miR-144-3p mmu-miR-669c-5p mmu-miR-1943-5p mmu-miR-466e-3p mmu-miR-466a-3p mmu-miR-495-3p mmu-miR-744-3p mmu-miR-453 mmu-miR-491-5p mmu-miR-467a-3p mmu-miR-325-3p mmu-miR-6349 mmu-miR-488-3p mmu-miR-206-3p mmu-miR-92a-2-5p mmu-miR-291b-3p mmu-miR-467e-3p mmu-miR-467d-3p mmu-miR-291a-3p
mmu-miR-138-5p mmu-miR-466b-3p mmu-miR-381-3p mmu-miR-467b-3p mmu-miR-1a-3p mmu-miR-1894-3p mmu-miR-105 mmu-miR-1192 mmu-miR-703
